primary autosomal recessive microcephaly 22
Xenopus tropicalis, Alliance of Genome Resources disease annotations

A primary autosomal recessive microcephaly that has material basis in homozygous or compound heterozygous mutation in the NCAPD3 gene on chromosome 11q25.

Identifier: DOID:0051033
Synonyms: MCPH22
Parent terms: is a autosomal recessive primary microcephaly
Evidence codes: IEA electronic annotation

Associated genes (1):
- ncapd3 (non-SMC condensin II complex subunit D3): implicated via orthology, IEA based on NCAPD3 (Hsa)
